Transcription factor: BSX (brain specific homeobox)
Species: Homo sapiens
Database: ChEA3 tissue library, ovary
Content: genes co-expressed with the factor in samples of this tissue

Co-expressed genes (300):
MTND6P20, MTND6P14, MTND6P16, GSX1, RP11-583F24.7, MTATP6P18, MTCYBP20, MTCYBP12, REG1CP, HNF4GP1, MTND1P30, OR4K16P, CTA-369K23.1, CT476828.20, RP11-68D16.2, CT476828.21, CT476828.5, RP11-59E19.3, ACTR3BP2, PABPC1P6, OR4C49P, MTND6P25, DUX4L17, MTND2P15, RP11-362I1.2,
DUX4L19, LCE4A, RP11-97I14.1, CCNT2P1, MTND6P10, AC010967.1, MPTX1, PHB1P17, LCE1A, RPL5P21, RP11-335L23.2, MTND2P22, MTND2P18, OR51P1P, LINC02914, MTND2P20, OR5AP1P, OR10C1, DUX4L25, MTCYBP15, RP11-234B24.5, PCSK5, MTND2P33, FMO10P, MTATP6P25,
PRR23B, MTND6P2, AC007326.1, PABPC1P8, MTCYBP31, AC144838.2, MTCYBP19, SIGLEC21P, PLA2G2E, OR5AM1P, DBX1, RP11-173M1.3, RP11-432M8.15, IGHVIII-13-1, MTATP6P23, RP11-189G24.2, WDR95P, MTND1P31, KB-1582A10.2, MTCO2P25, MTATP6P14, RP11-1217F2.18, PABPC1P12, IGHVIII-20-2, RP11-536C10.13,
MTND2P4, CETN1, AC073072.6, SLC4A1APP2, CFAP53P1, MTND5P23, ROBO2P1, MTND2P19, SLC20A1P1, MTND4P18, FMO11P, DUX4L16, CTD-2267G17.2, SPATA31E2P, PNPT1P2, MTND2P30, MTCO3P7, OR4A8, NEFMP1, IGHVIII-44, HMGN1P19, RP11-740C1.2, MED15P7, RP11-296L22.7, OR11H5P,
RP11-408E1.1, RP11-738O11.13, CYP2G2P, RP1-90J4.3, OR8L1P, MTCO1P49, MED6P1, RP11-1E11.2, GLYCAM1, RP4-552O12.1, RP11-814E24.1, REXO1L1P, CBX1P5, OR4C45, AC092578.1, MTND5P24, EIF4BP4, CHP2, CTD-2022H16.1, OR5W1P, RP11-605F14.2, CCT6B, RP11-536C10.20, KNOP1P1, MTATP6P13,
OR12D3, MTCO2P6, MTND6P15, RP11-182E14.1, ELL2P2, MTCO3P38, OR2AH1P, POU5F1P2, MTND3P8, AC105443.2, PTCD2P1, RP11-42L13.3, ZNF965P, STK33, OR5BN1P, RP1-43O17.1, SAGE4P, PPP1R26P3, DUX4L18, LCE2B, RP11-775E10.1, MTND5P17, IGHVII-30-43, MYLK3, ZNF519,
OR5BR1P, ASTN2, RP11-417J1.3, MTATP6P3, OR10J7P, MTND4P1, OR5D15P, SGO1P2, OR7K1P, OR51A5P, TCAF2, AC092933.4, RP11-8J9.5, AC018717.2, MICC, SLC5A4P1, CTD-2195M18.2, RP11-149P14.1, MTCYBP10, RP11-192I24.1, OR5M12P, RP11-164N20.2, MTND4P2, MIPOL1, HDGFL1,
HHLA2, CABP2, RP11-747I9.1, RP11-702C7.2, FAM166AP2, BPIFB5P, RP3-492P14.2, MTND5P29, SEC63P2, MARK2P10, MTCYBP8, ADGRF5P1, FAM166AP5, RP11-344N17.15, OR7E106P, RP4-633H17.2, OR2J4P, AC130464.1, MMD2, NOPCHAP1, MTND2P7, MTND6P9, GNRHR2, ASB10, GPR6,
CCDC125, RP11-1217F2.17, CCDC122, NUP210P1, CTB-60E11.11, NEGR1, HNRNPA1P54, MAB21L3, DPPA4, RP11-393B14.2, RP11-746M1.8, MTCO2P33, CYCSP53, COL11A2P1, VN1R64P, AC007347.1, AF254982.2, AC012075.1, CYP4F9P, RPAP2, PPP1R26P5, MTND3P7, AL691477.1, EPB41L4A, MTND1P26,
REXO1L8P, RP11-432M8.7, CRPP1, ABCD1P2, NUPR1, KIAA1328, AC062016.2, OR7A11P, NECTIN4-AS1, ZNF646P1, RP11-432M8.5, OR7E16P, L2HGDH, PDE12, TBXT, ASB3, RP11-377H23.1, FSIP2, EI24P4, RP1-37N7.6, PIGCP2, RP11-359P18.1, PHKBP2, ARMC10, OR13C7,
RP11-432M8.16, SKINT1L, OOSP2, BTF3L4P4, LCN1P2, OR7C2, CST13P, MTCO1P23, MTCYBP27, AC073464.6, RP11-583F24.4, FRG2IP, OR2B3, MTATP6P9, KLRD1, RP11-157E21.2, XXBAC-BPG13B8.11, MROH7, RP13-238N7.2, MAS1LP2, MRGPRX1, AC005255.5, MTND3P22, VN1R17P, NANOGNBP1,
RP11-358N4.3, ABCC9, MTCO3P9, RP11-572P18.2, EIF2AP4, OR5BL1P, OR7E155P, RP11-432M8.2, EI24P1, MTCO1P47, MPLKIP, OR8I1P, E2F4P1, RP11-107P7.1, RP11-361M4.1, KRTAP13-3, RP11-114H7.2, AL132640.1, MTND1P24, MTND5P30, OR2Y1, UBQLN4P2, OR7E97P, OR52J1P, RP11-529P9.1
